Glycerophospholipid Biosynthetic Pathway
Homo sapiens, miEAA, miRPathDB WikiPathways mature

microRNAs (2):
- hsa-miR-432-3p
- hsa-miR-494-3p
